Organism: Homo sapiens
Source: miEAA, KEGG mature (part 2 of 2)

microRNAs, continued:
hsa-miR-3074-5p, hsa-miR-92b-3p, hsa-miR-196b-3p, hsa-miR-4668-3p, hsa-miR-3127-5p, hsa-miR-1275, hsa-miR-6084, hsa-miR-455-5p, hsa-miR-3123, hsa-miR-4477a, hsa-miR-33b-5p, hsa-miR-103a-2-5p, hsa-miR-4703-3p, hsa-miR-6783-3p, hsa-miR-5194, hsa-miR-6077, hsa-miR-125a-3p, hsa-miR-143-5p, hsa-miR-6822-3p, hsa-miR-5684, hsa-miR-4687-3p, hsa-miR-718, hsa-miR-1257, hsa-miR-379-3p, hsa-miR-199b-5p,
hsa-miR-6846-5p, hsa-miR-153-3p, hsa-miR-661, hsa-miR-875-3p, hsa-miR-3928-3p, hsa-miR-193a-3p, hsa-miR-200b-3p, hsa-miR-5001-5p, hsa-miR-3157-3p, hsa-miR-4537, hsa-miR-6799-3p, hsa-miR-92b-5p, hsa-miR-361-3p, hsa-miR-6795-3p, hsa-miR-6754-5p, hsa-miR-5006-3p, hsa-miR-1226-5p, hsa-miR-622, hsa-miR-514b-3p, hsa-miR-4753-3p, hsa-miR-4794, hsa-miR-500b-5p, hsa-miR-3137, hsa-miR-3151-5p, hsa-miR-361-5p,
hsa-miR-6727-5p, hsa-miR-6738-3p, hsa-miR-8084, hsa-miR-4531, hsa-miR-4436b-5p, hsa-miR-6088, hsa-miR-8064, hsa-miR-4672, hsa-miR-20a-3p, hsa-miR-1180-5p, hsa-miR-3652, hsa-miR-4675, hsa-miR-654-5p, hsa-miR-6885-3p, hsa-miR-4773, hsa-miR-548aj-5p, hsa-miR-369-3p, hsa-miR-7106-3p, hsa-miR-3132, hsa-miR-3660, hsa-miR-6752-5p, hsa-miR-6816-3p, hsa-miR-548j-5p, hsa-miR-3162-5p, hsa-miR-6892-3p,
hsa-miR-34c-3p, hsa-miR-5007-5p, hsa-miR-4725-3p, hsa-miR-570-3p, hsa-miR-4770, hsa-miR-4421, hsa-miR-6786-3p, hsa-miR-1199-3p, hsa-miR-4496, hsa-miR-191-5p, hsa-miR-4279, hsa-miR-6768-3p, hsa-miR-155-5p, hsa-miR-873-3p, hsa-miR-223-5p, hsa-miR-510-3p, hsa-miR-335-3p, hsa-miR-5196-3p, hsa-miR-331-3p, hsa-miR-1299, hsa-miR-4308, hsa-miR-6840-5p, hsa-miR-4704-5p, hsa-miR-1913, hsa-miR-4711-5p,
hsa-miR-431-5p, hsa-miR-5692c, hsa-miR-4524a-3p, hsa-miR-548h-3p, hsa-miR-3678-3p, hsa-miR-6854-3p, hsa-miR-3125, hsa-miR-3942-5p, hsa-miR-527, hsa-miR-6736-5p, hsa-miR-3678-5p, hsa-miR-6817-3p, hsa-miR-30e-5p, hsa-miR-548e-5p, hsa-miR-3912-5p, hsa-let-7g-5p, hsa-miR-1-3p, hsa-miR-548u, hsa-miR-7114-5p, hsa-miR-5197-3p, hsa-miR-329-5p, hsa-miR-5689, hsa-miR-6782-5p, hsa-miR-6888-3p, hsa-miR-513b-5p,
hsa-miR-5195-3p, hsa-miR-5584-5p, hsa-miR-6860, hsa-miR-6732-5p, hsa-miR-1303, hsa-miR-548d-5p, hsa-miR-619-5p, hsa-miR-1207-3p, hsa-miR-6786-5p, hsa-miR-494-3p, hsa-miR-6774-5p, hsa-miR-1290, hsa-miR-6831-3p, hsa-miR-519a-3p, hsa-miR-6830-5p, hsa-miR-6865-5p, hsa-miR-7162-5p, hsa-miR-198, hsa-miR-6500-3p, hsa-miR-3680-5p, hsa-miR-3158-5p, hsa-miR-525-3p, hsa-miR-1470, hsa-miR-4435, hsa-miR-6822-5p,
hsa-miR-450a-1-3p, hsa-miR-320c, hsa-miR-4525, hsa-miR-6771-5p, hsa-miR-520a-5p, hsa-miR-221-5p, hsa-miR-4300, hsa-miR-6739-3p, hsa-miR-340-5p, hsa-miR-1205, hsa-miR-6765-5p, hsa-miR-196a-3p, hsa-miR-4464, hsa-miR-4738-3p, hsa-miR-6891-3p, hsa-miR-4516, hsa-miR-6759-5p, hsa-miR-640, hsa-miR-6878-5p, hsa-miR-8082, hsa-miR-4722-5p, hsa-miR-4436a, hsa-miR-216b-3p, hsa-miR-32-5p, hsa-miR-5006-5p,
hsa-miR-6785-3p, hsa-miR-7112-3p, hsa-miR-599, hsa-miR-3197, hsa-miR-6856-5p, hsa-miR-3178, hsa-miR-194-5p, hsa-miR-4668-5p, hsa-miR-34a-5p, hsa-miR-6851-5p, hsa-miR-99b-5p, hsa-miR-608, hsa-miR-8054, hsa-miR-7843-3p, hsa-miR-4699-5p, hsa-miR-5003-5p, hsa-miR-613, hsa-miR-548x-5p, hsa-miR-5189-3p, hsa-miR-31-5p, hsa-miR-6758-5p, hsa-miR-4694-3p, hsa-miR-6744-5p, hsa-miR-4688, hsa-miR-548am-3p,
hsa-miR-3943, hsa-miR-6513-3p, hsa-miR-499b-3p, hsa-miR-8089, hsa-miR-1260a, hsa-miR-7847-3p, hsa-miR-653-5p, hsa-miR-9500, hsa-miR-520d-3p, hsa-miR-1193, hsa-miR-508-5p, hsa-miR-192-3p, hsa-miR-574-5p, hsa-miR-4520-3p, hsa-miR-605-3p, hsa-miR-488-5p, hsa-miR-1255a, hsa-miR-6779-5p, hsa-miR-4673, hsa-miR-4260, hsa-miR-616-3p, hsa-miR-4481, hsa-miR-4503, hsa-miR-3614-3p, hsa-miR-5187-5p,
hsa-miR-4656, hsa-miR-589-3p, hsa-miR-6841-3p, hsa-miR-4254, hsa-miR-1307-3p, hsa-miR-133a-3p, hsa-miR-6890-5p, hsa-miR-4252, hsa-miR-548j-3p, hsa-miR-588, hsa-miR-631, hsa-miR-3661, hsa-miR-3135b, hsa-miR-1182, hsa-miR-147a, hsa-miR-4328, hsa-miR-6086, hsa-miR-940, hsa-miR-204-3p, hsa-miR-6090, hsa-miR-4729, hsa-miR-99a-5p, hsa-miR-4514, hsa-miR-4789-5p, hsa-miR-5002-3p,
hsa-miR-6819-5p, hsa-miR-374c-5p, hsa-miR-1285-3p, hsa-miR-6734-3p, hsa-miR-7112-5p, hsa-miR-3142, hsa-miR-5008-5p, hsa-miR-6779-3p, hsa-miR-143-3p, hsa-miR-3666, hsa-miR-519b-5p, hsa-miR-5003-3p, hsa-miR-526a-5p, hsa-miR-4685-5p, hsa-miR-1248, hsa-miR-4446-5p, hsa-miR-548t-5p, hsa-miR-141-3p, hsa-miR-573, hsa-miR-570-5p, hsa-miR-196b-5p, hsa-miR-590-3p, hsa-miR-1915-3p, hsa-miR-376c-3p, hsa-miR-3617-5p,
hsa-miR-205-3p, hsa-miR-6811-5p, hsa-miR-4420, hsa-miR-135a-3p, hsa-miR-6890-3p, hsa-miR-128-2-5p, hsa-miR-1225-3p, hsa-miR-2054, hsa-miR-4757-5p, hsa-miR-3201, hsa-miR-4271, hsa-miR-6777-5p, hsa-miR-6812-5p, hsa-miR-1179, hsa-miR-18b-3p, hsa-miR-4295, hsa-miR-4438, hsa-miR-6769b-5p, hsa-miR-6782-3p, hsa-miR-3926, hsa-miR-4716-3p, hsa-miR-4429, hsa-miR-6884-3p, hsa-miR-6847-5p, hsa-miR-5010-5p,
hsa-miR-6715a-3p, hsa-miR-4670-3p, hsa-miR-548ae-5p, hsa-miR-6809-3p, hsa-miR-511-3p, hsa-miR-6773-3p, hsa-miR-4689, hsa-miR-548an, hsa-miR-593-5p, hsa-miR-548aq-5p, hsa-miR-522-3p, hsa-miR-1587, hsa-miR-6817-5p, hsa-miR-4433b-5p, hsa-miR-182-3p, hsa-miR-6069, hsa-miR-4284, hsa-miR-664b-3p, hsa-miR-4497, hsa-miR-4638-3p, hsa-miR-141-5p, hsa-miR-22-3p, hsa-miR-885-5p, hsa-miR-425-5p, hsa-miR-6776-5p,
hsa-miR-4796-3p, hsa-miR-4641, hsa-miR-126-3p, hsa-miR-519e-5p, hsa-miR-4638-5p, hsa-miR-1197, hsa-miR-105-5p, hsa-miR-6839-3p, hsa-miR-651-3p, hsa-miR-3156-3p, hsa-miR-5186, hsa-miR-181b-2-3p, hsa-miR-548ai, hsa-miR-6821-5p, hsa-miR-659-5p, hsa-miR-3650, hsa-miR-7702, hsa-miR-6780b-5p, hsa-miR-362-5p, hsa-miR-6715b-5p, hsa-miR-374b-5p, hsa-miR-762, hsa-miR-6748-5p, hsa-miR-1912-3p, hsa-miR-523-5p,
hsa-miR-6741-3p, hsa-miR-7108-3p, hsa-miR-324-5p, hsa-miR-6866-5p, hsa-miR-510-5p, hsa-miR-330-5p, hsa-miR-372-3p, hsa-miR-3173-5p, hsa-miR-4666a-5p, hsa-miR-8077, hsa-miR-5588-3p, hsa-miR-3149, hsa-miR-6805-5p, hsa-miR-6740-5p, hsa-miR-4478, hsa-miR-6834-5p, hsa-miR-4733-5p, hsa-miR-374a-3p, hsa-miR-26b-3p, hsa-miR-3918, hsa-miR-664a-3p, hsa-miR-1244, hsa-miR-569, hsa-miR-802, hsa-miR-302a-5p,
hsa-miR-4268, hsa-miR-1245b-5p, hsa-miR-200a-5p, hsa-miR-1208, hsa-miR-939-5p, hsa-miR-6882-3p, hsa-miR-330-3p, hsa-miR-4519, hsa-miR-5580-5p, hsa-miR-3680-3p, hsa-miR-637, hsa-miR-3611, hsa-let-7c-3p, hsa-miR-4714-5p, hsa-miR-4782-5p, hsa-miR-6747-3p, hsa-miR-3184-5p, hsa-miR-6869-5p, hsa-miR-585-5p, hsa-miR-214-3p, hsa-miR-6837-5p, hsa-miR-6815-3p, hsa-miR-4498, hsa-miR-3145-5p, hsa-miR-1284,
hsa-miR-5582-3p, hsa-miR-186-3p, hsa-miR-3188, hsa-miR-504-3p, hsa-miR-6847-3p, hsa-miR-3915, hsa-miR-4310, hsa-miR-2467-5p, hsa-miR-4733-3p, hsa-miR-3938, hsa-miR-3688-3p, hsa-let-7i-5p, hsa-miR-6772-5p, hsa-miR-6828-5p, hsa-miR-4731-5p, hsa-miR-6858-3p, hsa-miR-765, hsa-miR-3150b-3p, hsa-miR-548n, hsa-miR-4632-3p, hsa-miR-6858-5p, hsa-miR-876-5p, hsa-miR-3185, hsa-miR-6856-3p, hsa-miR-5004-3p,
hsa-miR-130a-5p, hsa-miR-4709-3p, hsa-miR-597-3p, hsa-miR-888-3p, hsa-miR-1323, hsa-miR-6859-3p, hsa-miR-580-5p, hsa-miR-6502-3p, hsa-miR-892c-5p, hsa-miR-1245b-3p, hsa-miR-664b-5p, hsa-miR-6785-5p, hsa-miR-4659b-3p, hsa-miR-4777-5p, hsa-miR-4458, hsa-miR-130b-3p, hsa-miR-6514-3p, hsa-miR-4659a-3p, hsa-miR-138-5p, hsa-miR-10b-5p, hsa-miR-582-5p, hsa-let-7b-5p, hsa-miR-5010-3p, hsa-miR-5000-5p, hsa-miR-519d-5p,
hsa-miR-1233-3p, hsa-miR-26b-5p, hsa-miR-193a-5p, hsa-miR-3121-3p, hsa-miR-5681a, hsa-miR-4502, hsa-miR-3180, hsa-miR-210-3p, hsa-miR-3685, hsa-miR-4301, hsa-miR-655-5p, hsa-miR-6731-5p, hsa-miR-124-5p, hsa-miR-181b-5p, hsa-miR-4698, hsa-miR-7156-3p, hsa-miR-7-2-3p, hsa-miR-138-2-3p, hsa-miR-1268a, hsa-miR-25-5p, hsa-miR-4524a-5p, hsa-miR-618, hsa-miR-100-5p, hsa-miR-4474-3p, hsa-miR-3649,
hsa-miR-135b-3p, hsa-miR-4287, hsa-miR-6808-3p, hsa-miR-4762-5p, hsa-miR-219a-5p, hsa-miR-4659b-5p, hsa-miR-559, hsa-miR-648, hsa-miR-657, hsa-miR-4728-5p, hsa-miR-215-5p, hsa-miR-6859-5p, hsa-miR-518f-3p, hsa-miR-7845-5p, hsa-miR-4253, hsa-miR-6738-5p, hsa-miR-548z, hsa-miR-1253, hsa-miR-1825, hsa-miR-3925-5p, hsa-miR-6871-3p, hsa-miR-136-5p, hsa-miR-4732-5p, hsa-miR-1252-3p, hsa-miR-509-3p,
hsa-miR-4714-3p, hsa-miR-6792-5p, hsa-miR-6751-3p, hsa-miR-4735-3p, hsa-miR-30e-3p, hsa-miR-4467, hsa-miR-885-3p, hsa-miR-1234-3p, hsa-miR-548ad-5p, hsa-miR-6764-5p, hsa-miR-302d-5p, hsa-miR-8055, hsa-miR-6831-5p, hsa-miR-6781-3p, hsa-miR-3177-3p, hsa-miR-34b-5p, hsa-miR-5591-3p, hsa-miR-30b-5p, hsa-miR-3165, hsa-miR-7158-5p, hsa-miR-28-5p, hsa-miR-938, hsa-miR-4800-5p, hsa-miR-492, hsa-miR-4297,
hsa-miR-487a-3p, hsa-miR-132-3p, hsa-miR-15a-5p, hsa-miR-337-3p, hsa-miR-185-3p, hsa-miR-766-5p, hsa-miR-5585-3p, hsa-miR-6743-3p, hsa-miR-378e, hsa-miR-4793-5p, hsa-miR-548c-5p, hsa-miR-7162-3p, hsa-let-7f-1-3p, hsa-miR-152-5p, hsa-miR-6501-3p, hsa-miR-145-3p, hsa-miR-654-3p, hsa-miR-548g-5p, hsa-miR-196a-5p, hsa-miR-30d-3p, hsa-miR-3612, hsa-miR-1298-5p, hsa-miR-3605-5p, hsa-miR-544a, hsa-miR-19a-3p,
hsa-miR-4457, hsa-miR-3529-3p, hsa-miR-4761-3p, hsa-miR-621, hsa-miR-4423-3p, hsa-miR-15a-3p, hsa-miR-495-5p, hsa-miR-767-5p, hsa-miR-1976, hsa-miR-363-3p, hsa-miR-635, hsa-miR-5589-5p, hsa-miR-4293, hsa-miR-4803, hsa-miR-199a-3p, hsa-miR-6757-5p, hsa-miR-6792-3p, hsa-miR-548ay-5p, hsa-miR-4783-5p, hsa-miR-144-3p, hsa-miR-3615, hsa-miR-216b-5p, hsa-miR-6744-3p, hsa-miR-5189-5p, hsa-miR-133b,
hsa-miR-421, hsa-miR-6780a-3p, hsa-miR-6510-5p, hsa-miR-188-5p, hsa-miR-675-3p, hsa-miR-636, hsa-miR-3620-3p, hsa-miR-7111-5p, hsa-miR-298, hsa-miR-2467-3p, hsa-miR-376a-3p, hsa-miR-92a-3p, hsa-miR-381-3p, hsa-miR-1229-3p, hsa-miR-4736, hsa-miR-378h, hsa-miR-548ar-5p, hsa-miR-383-5p, hsa-miR-6872-3p, hsa-miR-6780a-5p, hsa-miR-1267, hsa-miR-6516-3p, hsa-miR-517-5p, hsa-miR-151a-3p, hsa-miR-519e-3p,
hsa-miR-6130, hsa-miR-370-3p, hsa-miR-6857-5p, hsa-miR-499a-5p, hsa-miR-4789-3p, hsa-miR-6083, hsa-miR-2115-5p, hsa-miR-204-5p, hsa-miR-7973, hsa-miR-627-3p, hsa-miR-3120-5p, hsa-miR-4508, hsa-miR-548k, hsa-miR-4423-5p, hsa-miR-16-1-3p, hsa-miR-181b-3p, hsa-miR-4286, hsa-miR-23c, hsa-miR-888-5p, hsa-miR-1306-5p, hsa-miR-548ae-3p, hsa-miR-1184, hsa-miR-5694, hsa-miR-4292, hsa-miR-203a-3p,
hsa-miR-548au-5p, hsa-miR-4739, hsa-miR-346, hsa-miR-4486, hsa-miR-887-5p, hsa-miR-7705, hsa-miR-188-3p, hsa-miR-4263, hsa-miR-670-5p, hsa-miR-4533, hsa-miR-4433a-3p, hsa-miR-4277, hsa-miR-34b-3p, hsa-miR-411-3p, hsa-miR-6508-3p, hsa-miR-101-3p, hsa-miR-6507-5p, hsa-miR-548y, hsa-miR-6791-3p, hsa-miR-505-5p, hsa-miR-6513-5p, hsa-miR-4505, hsa-miR-3692-5p, hsa-miR-4317, hsa-miR-552-5p,
hsa-miR-125b-1-3p, hsa-miR-324-3p, hsa-miR-548ab, hsa-miR-548ap-3p, hsa-miR-3975, hsa-miR-6089, hsa-miR-4712-3p, hsa-miR-7113-5p, hsa-miR-1301-3p, hsa-miR-329-3p, hsa-miR-4755-5p, hsa-miR-579-3p, hsa-miR-6820-3p, hsa-miR-219b-5p, hsa-miR-433-3p, hsa-miR-6855-5p, hsa-miR-208b-5p, hsa-miR-222-5p, hsa-miR-7158-3p, hsa-miR-6501-5p, hsa-miR-29a-5p, hsa-miR-1827, hsa-miR-4687-5p, hsa-miR-548f-3p, hsa-miR-6833-5p,
hsa-miR-3156-5p, hsa-miR-514a-3p, hsa-miR-4665-3p, hsa-miR-4524b-5p, hsa-miR-6867-5p, hsa-miR-3122, hsa-miR-6165, hsa-miR-6764-3p, hsa-miR-4761-5p, hsa-miR-4664-5p, hsa-miR-6883-3p, hsa-miR-5699-5p, hsa-miR-548az-5p, hsa-miR-513c-3p, hsa-miR-612, hsa-miR-4708-5p, hsa-miR-3646, hsa-miR-7109-5p, hsa-miR-148a-3p, hsa-miR-515-3p, hsa-miR-5572, hsa-miR-29b-3p, hsa-miR-891b, hsa-miR-186-5p, hsa-miR-3936,
hsa-miR-541-3p, hsa-miR-181c-3p, hsa-miR-375-3p, hsa-miR-4763-3p, hsa-miR-548aa, hsa-miR-1207-5p, hsa-miR-6809-5p, hsa-miR-380-3p, hsa-miR-6131, hsa-miR-429, hsa-miR-6794-3p, hsa-miR-1224-3p, hsa-miR-323b-3p, hsa-miR-4720-5p, hsa-miR-4307, hsa-miR-4726-3p, hsa-miR-1296-3p, hsa-miR-4762-3p, hsa-miR-6133, hsa-miR-4269, hsa-miR-4299, hsa-miR-6078, hsa-miR-1295b-3p, hsa-miR-1277-5p, hsa-miR-671-5p,
hsa-miR-4753-5p, hsa-miR-4305, hsa-miR-4517, hsa-miR-490-5p, hsa-miR-1246, hsa-miR-4302, hsa-miR-6715b-3p, hsa-miR-3124-3p, hsa-miR-3927-3p, hsa-miR-5001-3p, hsa-miR-6875-3p, hsa-miR-6862-5p, hsa-miR-18b-5p, hsa-miR-1271-5p, hsa-miR-197-3p, hsa-miR-125b-2-3p, hsa-miR-5000-3p, hsa-miR-4418, hsa-miR-6073, hsa-miR-3162-3p, hsa-miR-633, hsa-miR-3200-5p, hsa-miR-518b, hsa-miR-7113-3p, hsa-miR-1343-3p,
hsa-miR-3164, hsa-miR-511-5p, hsa-miR-4678, hsa-miR-137-3p, hsa-miR-659-3p, hsa-miR-3169, hsa-miR-302e, hsa-miR-218-5p, hsa-miR-3675-5p, hsa-miR-144-5p, hsa-miR-6833-3p, hsa-miR-152-3p, hsa-miR-4799-5p, hsa-miR-539-5p, hsa-miR-378d, hsa-miR-4463, hsa-miR-490-3p, hsa-miR-200a-3p, hsa-miR-1265, hsa-miR-145-5p, hsa-miR-3908, hsa-miR-218-1-3p, hsa-miR-15b-5p, hsa-miR-6733-5p, hsa-miR-149-3p,
hsa-miR-708-3p, hsa-miR-3675-3p, hsa-miR-4485-5p, hsa-miR-34a-3p, hsa-miR-122b-3p, hsa-miR-450a-2-3p, hsa-miR-6728-5p, hsa-miR-4291, hsa-miR-744-3p, hsa-miR-7850-5p, hsa-miR-3679-5p, hsa-miR-5190, hsa-miR-518a-5p, hsa-miR-1911-5p, hsa-miR-4778-3p, hsa-miR-5581-5p, hsa-miR-3910, hsa-miR-6515-5p, hsa-miR-6720-5p, hsa-miR-516a-5p, hsa-miR-3689d, hsa-miR-1273h-3p, hsa-miR-4731-3p, hsa-miR-1266-5p, hsa-miR-8063,
hsa-miR-876-3p, hsa-miR-6505-5p, hsa-miR-6845-3p, hsa-miR-6769a-3p, hsa-miR-4772-3p, hsa-miR-3161, hsa-miR-146b-5p, hsa-miR-607, hsa-miR-4480, hsa-miR-8059, hsa-miR-3619-5p, hsa-let-7f-5p, hsa-miR-7977, hsa-miR-520f-5p, hsa-miR-7110-3p, hsa-miR-17-5p, hsa-miR-6749-3p, hsa-miR-342-5p, hsa-miR-4290, hsa-miR-378g, hsa-miR-760, hsa-miR-125b-5p, hsa-miR-4430, hsa-miR-6739-5p, hsa-miR-4795-3p,
hsa-miR-6804-5p, hsa-miR-6798-5p, hsa-miR-363-5p, hsa-miR-2861, hsa-miR-761, hsa-miR-6848-3p, hsa-miR-4716-5p, hsa-miR-3924, hsa-miR-1247-3p, hsa-miR-548as-5p, hsa-miR-135a-5p, hsa-miR-4511, hsa-miR-889-3p, hsa-miR-7515, hsa-miR-6861-3p, hsa-miR-548t-3p, hsa-miR-4490, hsa-miR-615-3p, hsa-miR-8073, hsa-miR-576-5p, hsa-miR-3148, hsa-miR-223-3p, hsa-miR-6790-3p, hsa-miR-371a-3p, hsa-miR-1294,
hsa-miR-4660, hsa-miR-6865-3p, hsa-miR-1273h-5p, hsa-miR-1297, hsa-miR-6510-3p, hsa-miR-655-3p, hsa-miR-592, hsa-miR-8085, hsa-miR-4488, hsa-miR-338-5p, hsa-miR-3180-3p, hsa-miR-29b-1-5p, hsa-miR-3912-3p, hsa-miR-7155-5p, hsa-miR-6796-3p, hsa-miR-4452, hsa-miR-6816-5p, hsa-miR-3659, hsa-miR-7155-3p, hsa-miR-146a-5p, hsa-miR-558, hsa-miR-302a-3p, hsa-miR-4504, hsa-miR-502-5p, hsa-miR-663a,
hsa-miR-3179, hsa-miR-6756-5p, hsa-miR-1227-3p, hsa-miR-190a-5p, hsa-miR-3714, hsa-miR-675-5p, hsa-miR-190b-5p, hsa-miR-219a-1-3p, hsa-miR-106b-3p, hsa-miR-516a-3p, hsa-miR-519a-5p, hsa-miR-4742-5p, hsa-miR-7159-3p, hsa-miR-6882-5p, hsa-miR-3667-5p, hsa-miR-6808-5p, hsa-miR-455-3p, hsa-miR-4743-5p, hsa-miR-211-5p, hsa-miR-4715-3p, hsa-miR-1261, hsa-miR-4717-5p, hsa-miR-6832-5p, hsa-miR-5587-5p, hsa-miR-624-3p,
hsa-miR-891a-3p, hsa-miR-98-3p, hsa-miR-4790-3p, hsa-miR-4646-5p, hsa-miR-342-3p, hsa-miR-6884-5p, hsa-miR-4659a-5p, hsa-miR-5590-3p, hsa-miR-6849-3p, hsa-miR-6888-5p, hsa-miR-7106-5p, hsa-miR-548am-5p, hsa-miR-383-3p, hsa-miR-4798-3p, hsa-miR-1226-3p, hsa-miR-4774-3p, hsa-miR-6824-5p, hsa-miR-7157-5p, hsa-miR-4649-3p, hsa-miR-6760-5p, hsa-miR-4304, hsa-miR-6784-5p, hsa-miR-942-5p, hsa-miR-3175, hsa-miR-7703,
hsa-miR-548e-3p, hsa-miR-6811-3p, hsa-miR-764, hsa-miR-4483, hsa-miR-7849-3p, hsa-miR-6750-5p, hsa-miR-1260b, hsa-miR-6727-3p, hsa-miR-4259, hsa-miR-6134, hsa-miR-6840-3p, hsa-miR-4744, hsa-miR-6079, hsa-miR-130a-3p, hsa-miR-6864-5p, hsa-miR-6074, hsa-miR-1249-5p, hsa-miR-4740-3p, hsa-miR-561-5p, hsa-miR-4711-3p, hsa-miR-3622a-3p, hsa-miR-4681, hsa-miR-2115-3p, hsa-miR-3671, hsa-miR-944,
hsa-miR-3972, hsa-miR-520c-5p

microRNA set: Rap1 signaling pathway
